Gene list: NCIH2052 PLEURA TenPx32
Species: Homo sapiens
Database: Enrichr library CCLE Proteomics 2020
Set type: proteins with high abundance in a cell line or tissue by mass spectrometry
Resource: https://portals.broadinstitute.org/ccle

Genes (693):
AAK1, ABCA1, ABCA2, ABCC10, ABI3BP, ACACA, ACACB, ACAN, ACO1, ACOT9, ACSL3, ACTN1, ACTR10, ACTR1A, ACTR2, ADAM19, ADARB1, ADCY3, ADGRV1, ADIRF, ADPRH, AHNAK, AHNAK2, AJUBA, AK5,
ALDH1A3, ALG14, AMER2, AMPD1, AMPD3, AMPH, ANKRD13A, ANKRD13D, ANKRD30A, ANO10, ANTXR1, ANXA2, ANXA8, AP1S3, AP2A1, AP2B1, AP2M1, AP2S1, AP3B1, AP3D1, AP3M1, AP3S1, APBA2, APBA3, APBB2,
APPL2, ARAP1, ARAP3, ARCN1, ARF4, ARFGEF1, ARHGAP1, ARHGAP23, ARHGAP24, ARHGAP29, ARHGAP6, ARHGEF12, ARL10, ARMH3, ARNT2, ARPC4, ARPP21, ASAP1, ASAP2, ASB1, ASPH, ASTE1, ATG101, ATG13, ATL1,
ATL3, ATP2B4, ATP6V0D2, ATP9A, ATP9B, ATXN7, AXIN2, AXL, B4GALT6, BAG3, BAHCC1, BAIAP2, BASP1, BCAR1, BCAR3, BMAL2, BOK, BRD10, BRSK2, BTBD2, BTRC, C11orf96, C1orf159, CAMKK1, CAPG,
CAPN1, CAPN2, CAPNS1, CARD19, CARM1, CARS2, CAVIN1, CAVIN2, CAVIN3, CCBE1, CCDC66, CCDC69, CCDC85B, CCND1, CCNE1, CD200, CD72, CDA, CDC42EP2, CDC42EP3, CDCP1, CDH13, CDIP1, CDKN1A, CDSN,
CEP250, CHMP3, CHURC1, CHURC1-FNTB, CLCN4, CLEC11A, CLEC2B, CLIC4, CLMP, CMAS, CMTM3, CNNM1, CNOT8, COL21A1, COL6A2, COL6A3, COL6A5, COLEC12, COMMD7, COPB1, COPB2, COPG1, COPZ1, COPZ2, COQ10B,
CORO1C, COTL1, CPA4, CPNE3, CPNE7, CRIM1, CSNK2A1, CTSB, CTSZ, CUL4B, CXXC4, CYB5R3, CYBRD1, CYLD, CYP3A7, DAB2, DAD1, DCC, DCDC2, DCTN1, DCUN1D3, DDB1, DDB2, DDX60L, DENND10,
DENND3, DENND5A, DENND5B, DERL1, DGKA, DHX29, DHX57, DISP1, DLX3, DMKN, DNAJC5, DOCK9, DPP9, DPYD, DRAM2, DTD1, DTWD1, DUSP14, DYSF, EFEMP1, EFEMP2, EHBP1L1, EHD1, EHD3, EIF2S1,
EIF2S2, EIF2S3, EIF4G2, EIF5A2, EIF5B, ELK3, ELMO2, ELOVL1, ELOVL6, EMILIN3, EPG5, EPN2, ERICH5, ESM1, ETS1, EVI5L, EXOC6B, EXT1, EXT2, FADS3, FAM120A, FAM167A, FAM20C, FAP, FBLIM1,
FBXL2, FBXO44, FBXO6, FCHSD1, FERRY3, FEZ1, FGF1, FGF2, FHIP2A, FHL2, FIG4, FLCN, FLII, FLNC, FMN2, FNDC1, FNIP1, FOCAD, FOSL2, FRMD6, FSTL1, FTH1, FUNDC1, GAGE7, GALNT12,
GANC, GATA6, GBF1, GDAP1, GFPT2, GLB1L, GLTP, GNA11, GNG12, GPC1, GPR180, GPRC5A, GPRC5B, GRK5, GUF1, H1-0, HABP4, HDLBP, HEATR5B, HECTD4, HEG1, HERC4, HIVEP2, HK1, HMGCR,
HMGCS1, HOXB7, HPCAL1, HPS3, HPX, HS1BP3, HSP90AA4P, HSPB6, IGDCC4, IL1B, IL33, IL4I1, IL6ST, ILK, INPP4A, INPPL1, IPO5, IPO7, IPPK, ITFG1, ITGB1BP1, ITGBL1, ITPRIP, ITSN1, JAK1,
JMJD6, JOSD2, JPH2, KCNMA1, KCTD21, KDELR3, KIF1C, KIF26B, KIFBP, KLHL12, KLHL21, KLHL36, KPNA1, LAPTM4A, LAPTM4B, LAYN, LDLR, LIMS2, LIPA, LLGL1, LMAN2L, LOX, LPAR1, LPIN1, LPIN3,
LRP10, LSS, LXN, LY75, LY96, MAB21L1, MAP3K20, MAP4K3, MAP4K5, MAPK8IP3, MARCHF7, MARVELD1, MATN2, MB21D2, MBOAT2, MBOAT7, MBTPS2, MCU, ME3, MEAK7, MED16, MFSD1, MGARP, MICAL2, MIER3,
MINK1, MME, MMP1, MMP10, MMP11, MPV17, MROH1, MSLN, MT-ND4, MTBP, MTSS1, MVD, MXRA8, MYADM, MYH11, MYH15, MYH6, MYO10, MYO1C, MYO1E, MYOF, MYPN, MYRF, N4BP2L1, NACC2,
NADSYN1, NAGK, NAIF1, NAPEPLD, NCKAP1, NELL2, NF1, NFASC, NHS, NIF3L1, NRBP1, NT5C2, NTN4, NTRK2, NUDCD1, NUDT14, OCC1, OGFRL1, OLAH, OPHN1, ORMDL3, OSBP, OSBPL3, OSBPL5, PACS1,
PACSIN3, PALM2AKAP2, PANX1, PAOX, PAPLN, PAPSS2, PARVA, PAX7, PCDHB10, PCK1, PCSK2, PCYOX1, PDE2A, PDE4DIP, PDGFRA, PDGFRL, PDLIM2, PDLIM5, PET100, PGM2, PGM5, PHLDA2, PI4K2A, PIAS3, PIDD1,
PIK3C2A, PIK3R6, PITPNM3, PLAAT3, PLAT, PLAUR, PLBD2, PLCB3, PLD2, PLEC, PLEKHJ1, PLEKHM1, PLEKHM3, PMM1, PNPLA4, PNPLA6, POP1, POU3F1, PPP1R21, PPP3CA, PPP4R4, PREPL, PRKACG, PRKAR1A, PRKCZ,
PRKG1, PRKX, PRRX1, PRXL2C, PSG6, PSMD1, PSMD12, PSMD2, PSMD3, PSMD6, PSME4, PSTPIP2, PTK2, PTPN1, PTPN14, PTTG1IP, PTX3, PUS10, PXN, RAB10, RAB11FIP5, RAB1A, RAB1B, RAB1C, RAB22A,
RAB27B, RAB32, RAB34, RAB8A, RAB8B, RAC3, RAI14, RAPH1, RASA3, RASSF4, RBMS3, RBP7, RCN3, RDH10, RECQL, REEP3, REPIN1, RETSAT, REXO2, RFLNA, RFTN1, RGMB, RGS20, RHBDF1, RHOQ,
RIC8A, RIN1, RIN3, RIPK2, RIPOR1, RMDN1, RND3, RNF139, RNF24, ROCK2, ROS1, RPL35, RPL36AL, RPS18, RPS27L, RPS6KA3, RPS6KA4, RPS6KA6, RRAGA, RRAGC, RRAS2, RRBP1, RRM2B, RTN4, RUFY2,
RWDD3, SACK1G, SAMD12, SAMD4A, SARDH, SCAMP1, SCNN1G, SDC4, SEC14L1, SEC14L2, SEC23A, SELENOI, SELENOW, SERINC3, SERPINB2, SERPINB5, SERPINE1, SERPING1, SFXN3, SFXN5, SGPP1, SH2D4A, SH3BP5, SHANK1, SHKBP1,
SIGMAR1, SIK2, SKOR1, SLC12A4, SLC16A2, SLC16A3, SLC1A1, SLC20A1, SLC22A23, SLC25A1, SLC25A16, SLC25A37, SLC25A52, SLC26A11, SLC2A6, SLC35F6, SLC38A2, SLC39A8, SLC49A4, SMAD3, SMG1, SMURF2, SMYD5, SNAP91, SNX17,
SNX33, SNX8, SP7, SPAG1, SPAG16, SPAG9, SPATA20, SPATS2, SPINK1, SPTLC2, SQLE, SRFBP1, SRGAP1, SRGN, STAT2, STK3, STK35, STK38, STOM, STX2, STX5, STXBP6, SUCLG2, SULF1, SWAP70,
SYCP1, SYNC, TAOK3, TARS1, TBC1D10A, TBC1D2, TBC1D2B, TBCK, TCN1, TDRP, TENT4B, TEP1, TEX2, TGFBR1, TGFBRAP1, TGM2, TGM5, THSD4, THY1, TJP2, TLN1, TM7SF3, TMBIM1, TMEM131, TMEM167B,
TMEM200A, TMEM39A, TMEM87B, TMEM9B, TNFRSF11B, TNFRSF12A, TNIK, TOMM34, TPPP, TRAM2, TRANK1, TRAPPC9, TRIM14, TRIM21, TRIM25, TRIM58, TRIO, TRIP13, TSC22D2, TSLIG3A, TSPYL2, TSR3, TTC31, TTL, TUBB6,
TWF1, TYW2, UAP1, UBTD1, UNC45B, USP32, UTP4, UTY, VAC14, VAMP3, VAMP5, VAT1L, VEPH1, VPS13D, VPS26B, VPS28, VPS35, VPS54, WASHC2A, WASHC3, WASHC4, WASHC5, WDFY1, WIPI1, WNK4,
WWC1, WWC2, WWP1, XBP1, XRN2, YWHAB, YWHAQ, ZC2HC1A, ZDHHC7, ZFAT, ZFP62, ZFPL1, ZFTRAF1, ZNF561, ZNF562, ZNF7, ZNF813, ZSWIM8
